# TPRG1L

Organism: Homo sapiens
Source: miEAA, miRTarBase mature

microRNAs (76):
- hsa-miR-6070
- hsa-miR-6856-5p
- hsa-miR-519a-3p
- hsa-miR-6829-3p
- hsa-miR-93-5p
- hsa-miR-518a-5p
- hsa-miR-6783-3p
- hsa-miR-30b-5p
- hsa-miR-4511
- hsa-miR-147a
- hsa-miR-548t-5p
- hsa-miR-4507
- hsa-miR-19b-3p
- hsa-miR-548ar-3p
- hsa-miR-525-5p
- hsa-miR-527
- hsa-miR-3065-5p
- hsa-miR-3940-5p
- hsa-miR-183-5p
- hsa-miR-3190-3p
- hsa-miR-3133
- hsa-miR-21-5p
- hsa-miR-548az-5p
- hsa-miR-20b-5p
- hsa-miR-519b-3p
- hsa-miR-30a-5p
- hsa-miR-106a-5p
- hsa-miR-597-5p
- hsa-miR-6818-5p
- hsa-miR-502-5p
- hsa-miR-660-3p
- hsa-miR-1281
- hsa-miR-1343-3p
- hsa-miR-548f-3p
- hsa-miR-939-3p
- hsa-miR-1304-3p
- hsa-miR-30d-5p
- hsa-miR-6852-5p
- hsa-miR-93-3p
- hsa-miR-548e-3p
- hsa-miR-17-5p
- hsa-miR-548ah-5p
- hsa-miR-526b-3p
- hsa-miR-4772-3p
- hsa-miR-7159-5p
- hsa-miR-106b-5p
- hsa-miR-6758-5p
- hsa-miR-421
- hsa-miR-6742-3p
- hsa-miR-6833-5p
- hsa-miR-4485-5p
- hsa-miR-6124
- hsa-miR-548az-3p
- hsa-miR-30c-5p
- hsa-miR-30e-5p
- hsa-miR-6791-3p
- hsa-miR-375-3p
- hsa-miR-5582-3p
- hsa-miR-4272
- hsa-miR-3609
- hsa-miR-6890-3p
- hsa-miR-6787-3p
- hsa-miR-519d-3p
- hsa-miR-505-3p
- hsa-miR-19a-3p
- hsa-miR-4796-3p
- hsa-miR-6839-3p
- hsa-miR-6736-3p
- hsa-miR-548a-3p
- hsa-miR-3148
- hsa-miR-520a-5p
- hsa-miR-519c-3p
- hsa-miR-4752
- hsa-miR-20a-5p
- hsa-miR-4761-5p
- hsa-miR-581
